DNA insertion or deletion binding
Schizosaccharomyces pombe, Gene Ontology annotations

Binding to a double-stranded DNA region containing an insertion or a deletion.

Identifier: GO:0032135
Synonyms: insertion binding
Parent terms: is a mismatched DNA binding
Child terms with annotated genes: heteroduplex DNA loop binding (3); single base insertion or deletion binding (2)
Aspect: molecular function
Evidence codes: IBA biological aspect of ancestor

Genes annotated directly (1):
- msh3 (DNA mismatch repair protein): contributes to, IBA

Further genes annotated to more specific terms (3):
cmb1, msh2, uve1
